# Diamond-Blackfan anemia 1

Organism: Danio rerio
Source: Alliance of Genome Resources disease annotations
Evidence codes: IEA electronic annotation

A Diamond-Blackfan anemia that has material basis in heterozygous mutation in the RPS19 gene on chromosome 19q13.2.

Associated genes (1):
- rps19 (ribosomal protein S19): implicated via orthology, IEA based on RPS19 (Hsa)

Identifier: DOID:0111895
Synonyms: DBA1; RPS19-related Diamond-Blackfan anemia
Parent terms: is a autosomal dominant disease; is a Diamond-Blackfan anemia
